Gene list: embryonic foregut morphogenesis (GO:0048617)
Species: Danio rerio
Database: FishEnrichr library GO Biological Process GeneRIF
Set type: genes linked to the term through PubMed papers that mention both

Genes (10):
dusp4, fgf10a, foxi1, hdac1, meis3, neurod1, pbx4, shha, sox17, wnt4
